Disease: brachydactyly type C
Species: Homo sapiens
Database: Rat Genome Database disease ontology annotations
Description: A brachydactyly characterized by rachymesophalangy of the index, middle and little fingers, hyperphalangy of the index and middle finger, and shortening of the 1st metacarpal that has material basis in heterozygous mutation in the GDF5 gene on chromosome 20q11.
Identifier: DOID:0110970
Synonyms: BDC; brachydactyly, Haws type
Parent terms: is a brachydactyly; is a autosomal dominant disease
Evidence codes: EXP inferred from experiment; IAGP association of genotype and phenotype; ISS sequence or structural similarity

Genes annotated directly (1):
- GDF5 (growth differentiation factor 5): EXP from CTD; IAGP from ClinVar; IAGP from OMIM; 7 more
